microRNA set: Esophagus
Species: Homo sapiens
Database: miEAA, MNDR precursor

microRNAs (414):
hsa-let-7b, hsa-let-7c, hsa-let-7d, hsa-let-7e, hsa-let-7g, hsa-let-7i, hsa-mir-100, hsa-mir-106a, hsa-mir-106b, hsa-mir-107, hsa-mir-10a, hsa-mir-10b, hsa-mir-1179, hsa-mir-1180, hsa-mir-1181, hsa-mir-1183, hsa-mir-1202, hsa-mir-1207, hsa-mir-122, hsa-mir-1224, hsa-mir-1227, hsa-mir-1228, hsa-mir-1229, hsa-mir-1231, hsa-mir-1234,
hsa-mir-1236, hsa-mir-1245a, hsa-mir-1245b, hsa-mir-1246, hsa-mir-1247, hsa-mir-1249, hsa-mir-1256, hsa-mir-1258, hsa-mir-125a, hsa-mir-126, hsa-mir-1260a, hsa-mir-1266, hsa-mir-127, hsa-mir-1271, hsa-mir-1273c, hsa-mir-1275, hsa-mir-1286, hsa-mir-1287, hsa-mir-1290, hsa-mir-1293, hsa-mir-1296, hsa-mir-1297, hsa-mir-1299, hsa-mir-1301, hsa-mir-1303,
hsa-mir-1305, hsa-mir-130a, hsa-mir-130b, hsa-mir-132, hsa-mir-1322, hsa-mir-1323, hsa-mir-133b, hsa-mir-134, hsa-mir-135b, hsa-mir-136, hsa-mir-137, hsa-mir-139, hsa-mir-140, hsa-mir-141, hsa-mir-142, hsa-mir-143, hsa-mir-144, hsa-mir-145, hsa-mir-1469, hsa-mir-146a, hsa-mir-146b, hsa-mir-1471, hsa-mir-147a, hsa-mir-147b, hsa-mir-148a,
hsa-mir-148b, hsa-mir-149, hsa-mir-150, hsa-mir-151a, hsa-mir-151b, hsa-mir-152, hsa-mir-154, hsa-mir-155, hsa-mir-15a, hsa-mir-15b, hsa-mir-17, hsa-mir-181c, hsa-mir-181d, hsa-mir-182, hsa-mir-1827, hsa-mir-183, hsa-mir-184, hsa-mir-185, hsa-mir-186, hsa-mir-187, hsa-mir-188, hsa-mir-18a, hsa-mir-18b, hsa-mir-1909, hsa-mir-190a,
hsa-mir-190b, hsa-mir-191, hsa-mir-1915, hsa-mir-192, hsa-mir-193a, hsa-mir-193b, hsa-mir-195, hsa-mir-196b, hsa-mir-197, hsa-mir-198, hsa-mir-199b, hsa-mir-19a, hsa-mir-200a, hsa-mir-200b, hsa-mir-200c, hsa-mir-202, hsa-mir-204, hsa-mir-205, hsa-mir-208a, hsa-mir-208b, hsa-mir-20a, hsa-mir-20b, hsa-mir-21, hsa-mir-210, hsa-mir-211,
hsa-mir-2110, hsa-mir-212, hsa-mir-214, hsa-mir-215, hsa-mir-216a, hsa-mir-216b, hsa-mir-217, hsa-mir-22, hsa-mir-221, hsa-mir-222, hsa-mir-223, hsa-mir-224, hsa-mir-2355, hsa-mir-23a, hsa-mir-23b, hsa-mir-25, hsa-mir-26b, hsa-mir-27a, hsa-mir-27b, hsa-mir-28, hsa-mir-2861, hsa-mir-296, hsa-mir-297, hsa-mir-298, hsa-mir-299,
hsa-mir-29a, hsa-mir-29c, hsa-mir-300, hsa-mir-301a, hsa-mir-301b, hsa-mir-302a, hsa-mir-302b, hsa-mir-302c, hsa-mir-302d, hsa-mir-302e, hsa-mir-302f, hsa-mir-30a, hsa-mir-30b, hsa-mir-30d, hsa-mir-30e, hsa-mir-31, hsa-mir-3148, hsa-mir-3151, hsa-mir-3163, hsa-mir-3186, hsa-mir-3196, hsa-mir-32, hsa-mir-320a, hsa-mir-320e, hsa-mir-323a,
hsa-mir-323b, hsa-mir-324, hsa-mir-325, hsa-mir-326, hsa-mir-328, hsa-mir-330, hsa-mir-331, hsa-mir-335, hsa-mir-337, hsa-mir-338, hsa-mir-339, hsa-mir-33a, hsa-mir-33b, hsa-mir-340, hsa-mir-342, hsa-mir-345, hsa-mir-346, hsa-mir-34a, hsa-mir-34b, hsa-mir-34c, hsa-mir-361, hsa-mir-362, hsa-mir-363, hsa-mir-365a, hsa-mir-365b,
hsa-mir-367, hsa-mir-369, hsa-mir-370, hsa-mir-371a, hsa-mir-372, hsa-mir-373, hsa-mir-374a, hsa-mir-374b, hsa-mir-375, hsa-mir-376b, hsa-mir-376c, hsa-mir-377, hsa-mir-378a, hsa-mir-378b, hsa-mir-378c, hsa-mir-378e, hsa-mir-378f, hsa-mir-378g, hsa-mir-378h, hsa-mir-378i, hsa-mir-379, hsa-mir-381, hsa-mir-382, hsa-mir-383, hsa-mir-384,
hsa-mir-3940, hsa-mir-409, hsa-mir-410, hsa-mir-411, hsa-mir-421, hsa-mir-422a, hsa-mir-423, hsa-mir-424, hsa-mir-425, hsa-mir-4257, hsa-mir-429, hsa-mir-4306, hsa-mir-431, hsa-mir-432, hsa-mir-433, hsa-mir-448, hsa-mir-449a, hsa-mir-449b, hsa-mir-449c, hsa-mir-450b, hsa-mir-451a, hsa-mir-451b, hsa-mir-452, hsa-mir-454, hsa-mir-455,
hsa-mir-483, hsa-mir-484, hsa-mir-485, hsa-mir-487a, hsa-mir-487b, hsa-mir-488, hsa-mir-489, hsa-mir-490, hsa-mir-491, hsa-mir-492, hsa-mir-493, hsa-mir-494, hsa-mir-495, hsa-mir-497, hsa-mir-498, hsa-mir-499a, hsa-mir-499b, hsa-mir-500a, hsa-mir-500b, hsa-mir-501, hsa-mir-502, hsa-mir-503, hsa-mir-504, hsa-mir-505, hsa-mir-506,
hsa-mir-507, hsa-mir-508, hsa-mir-510, hsa-mir-511, hsa-mir-513b, hsa-mir-513c, hsa-mir-517a, hsa-mir-517c, hsa-mir-518b, hsa-mir-518c, hsa-mir-518e, hsa-mir-518f, hsa-mir-519b, hsa-mir-519c, hsa-mir-519d, hsa-mir-519e, hsa-mir-520a, hsa-mir-520b, hsa-mir-520c, hsa-mir-520d, hsa-mir-520e, hsa-mir-520f, hsa-mir-520g, hsa-mir-520h, hsa-mir-522,
hsa-mir-523, hsa-mir-524, hsa-mir-525, hsa-mir-526b, hsa-mir-527, hsa-mir-532, hsa-mir-539, hsa-mir-542, hsa-mir-544a, hsa-mir-544b, hsa-mir-545, hsa-mir-548b, hsa-mir-548c, hsa-mir-551a, hsa-mir-552, hsa-mir-557, hsa-mir-561, hsa-mir-564, hsa-mir-567, hsa-mir-569, hsa-mir-570, hsa-mir-571, hsa-mir-572, hsa-mir-574, hsa-mir-575,
hsa-mir-577, hsa-mir-582, hsa-mir-583, hsa-mir-584, hsa-mir-589, hsa-mir-590, hsa-mir-591, hsa-mir-592, hsa-mir-593, hsa-mir-595, hsa-mir-596, hsa-mir-598, hsa-mir-599, hsa-mir-600, hsa-mir-601, hsa-mir-602, hsa-mir-603, hsa-mir-605, hsa-mir-608, hsa-mir-610, hsa-mir-611, hsa-mir-612, hsa-mir-614, hsa-mir-615, hsa-mir-616,
hsa-mir-617, hsa-mir-619, hsa-mir-621, hsa-mir-622, hsa-mir-624, hsa-mir-625, hsa-mir-627, hsa-mir-628, hsa-mir-629, hsa-mir-630, hsa-mir-632, hsa-mir-633, hsa-mir-635, hsa-mir-636, hsa-mir-637, hsa-mir-638, hsa-mir-640, hsa-mir-641, hsa-mir-642a, hsa-mir-642b, hsa-mir-646, hsa-mir-647, hsa-mir-648, hsa-mir-650, hsa-mir-652,
hsa-mir-654, hsa-mir-655, hsa-mir-657, hsa-mir-658, hsa-mir-659, hsa-mir-660, hsa-mir-661, hsa-mir-662, hsa-mir-663a, hsa-mir-663b, hsa-mir-668, hsa-mir-671, hsa-mir-675, hsa-mir-708, hsa-mir-711, hsa-mir-718, hsa-mir-744, hsa-mir-758, hsa-mir-760, hsa-mir-765, hsa-mir-766, hsa-mir-767, hsa-mir-769, hsa-mir-873, hsa-mir-874,
hsa-mir-885, hsa-mir-922, hsa-mir-92b, hsa-mir-93, hsa-mir-933, hsa-mir-935, hsa-mir-938, hsa-mir-942, hsa-mir-944, hsa-mir-95, hsa-mir-96, hsa-mir-98, hsa-mir-99a, hsa-mir-99b
